Organism: Homo sapiens
Source: GeneSigDB
Tissue: Lymphoma
Study organism: Human
Platform: affy_HG-U95Av2
Source paper: PMID 11731795, SuppTable11

Genes (86):
AKAP12, ALOX5, APP, ARID5B, CCND2, CD200, CD22, CD27, CD2AP, CD84, CEP68, CHTOP, CMTR1, DBN1, DDR1, DNTT, DYRK3, E2F5, ECM1, EDEM1, ERG, FGFR1, FNBP1L, FOXO1, GAB1,
GNA11, GNAI1, GSAP, HBS1L, HLA-DMA, HLA-DMB, HLA-DQB1, HLA-F, HNRNPH3, ID3, IFI16, ITGA6, ITPR1, ITPR3, LARGE1, LDOC1, LIG4, LTB, MAGED1, MAN1A1, MLXIP, MME, MYLK, MYO1B, NEDD4,
NPR1, NPY, NT5E, PARD3, PIK3C2B, POU2AF1, PRKCB, PRKCH, PSMB9, PTK2, RBBP6, RGL1, RNF167, SCHIP1, SMAD1, SMARCA4, SMG7, SPTA1, SPTAN1, SPTBN1, STAT5B, TCF3, TCF4, TCF7L2, TERF2,
TRIM38, TSPAN7, WFS1, WWP1, ZNF254, ZNF263, ZNF268, ZNF273, ZNF423, ZNF45, ZNF821

Signature: Lymphoma_Armstrong02_100genes_UnderExpressed
SuppTable 1. Relatively underexpressed genes in MLL as compared to ALL Listed above are the top 100 genes that are relatively underexpressed in MLL as compared to ALL and the corresponding accession numbers. The genes are listed in order as determined in figure 1 of the manuscript.
